Organism: Homo sapiens
Source: Gene Ontology annotations
Aspect: molecular function
Evidence codes: IDA direct assay

Genes annotated directly (1):
- TACR3: enables, IDA PMID:37391393; IDA (part of phospholipase C-activating tachykinin receptor signaling pathway; has input GNAQ; directly positively regulates G protein activity) PMID:37391393

GO term: neuromedin K receptor activity
Combining with neuromedin K, the peptide Asp-Met-His-Asp-Phe-Phe-Val-Gly-Leu-Met to initiate a change in cell activity.
Identifier: GO:0016498
Synonyms: neurokinin B receptor activity
Parent terms: is a tachykinin receptor activity
